Organism: Bos taurus
Source: Gene Ontology annotations
Aspect: molecular function
Evidence codes: IBA biological aspect of ancestor; IEA electronic annotation; ISS sequence or structural similarity

Genes annotated directly (5):
- A0AAA9SI25: enables, IEA
- DNAJC10 (DnaJ heat shock protein family (Hsp40) member C10): enables, IBA; IEA
- IFI30 (IFI30 lysosomal thiol reductase): enables, IEA; ISS
- MSRB2 (methionine sulfoxide reductase B2): enables, IEA
- MSRB3 (methionine sulfoxide reductase B3): enables, IEA

Further genes annotated to more specific terms (3):
MSRA TXNDC12 MSRB1

GO term: oxidoreductase activity, acting on a sulfur group of donors, disulfide as acceptor
Catalysis of an oxidation-reduction (redox) reaction in which a sulfur-containing group acts as a hydrogen or electron donor and reduces disulfide.
Identifier: GO:0016671
Synonyms: oxidoreductase activity, acting on sulphur group of donors, disulphide as acceptor
Parent terms: is a oxidoreductase activity, acting on a sulfur group of donors
Child terms with annotated genes: peptide-methionine (S)-S-oxide reductase activity (1); protein-disulfide reductase (glutathione) activity (3); peptide-methionine (R)-S-oxide reductase activity (3); L-methionine (S)-S-oxide reductase activity (1); L-methionine (R)-S-oxide reductase activity (3)
